Gene set: septum
Species: Homo sapiens
Database: Harmonizome dataset GeneRIF Biological Term Annotations
Description: A structure composed of peptidoglycan and often chitin in addition to other materials. It usually forms perpendicular to the long axis of a cell or hypha and grows centripetally from the cell wall to the center of the cell and often functions in the compartmentalization of a cell into two daughter cells. (Gene Ontology, GO_0030428)
Set type: biological term
Association: gene-biological term associations from literature-supported statements describing functions of genes
Measurement: association by literature curation

Genes (11):
NES, CALCA, HAS2, MYBPC1, JAG1, C1QBP, IL2, MMP3, GADD45B, VIP, TAC1
